GO term: microtubule lateral binding
Species: Candida dubliniensis CD36
Database: Gene Ontology annotations
Description: Binding to the side of a microtubule.
Identifier: GO:0099609
Parent terms: is a microtubule binding
Aspect: molecular function
Evidence codes: IEA electronic annotation

Genes annotated directly (1):
- CD36_10560 (microtubule-binding protein): enables, IEA
